Organism: Homo sapiens
Source: Harmonizome dataset DisGeNET Gene-Disease Associations
Set type: disease
Association: gene-disease associations curated from genetic association studies
Measurement: genetic association by data aggregation from genome-wide association and other genetic association studies

Genes (12):
- IL10 (interleukin 10)
- CXCR4 (C-X-C motif chemokine receptor 4)
- HGF (hepatocyte growth factor)
- BCL2 (BCL2 apoptosis regulator)
- S100A8 (S100 calcium binding protein A8)
- CASR (calcium sensing receptor)
- SOSTDC1 (sclerostin domain containing 1)
- BAX (BCL2 associated X, apoptosis regulator)
- CAT (catalase)
- S100A9 (S100 calcium binding protein A9)
- FOXO3 (forkhead box O3)
- AGER (advanced glycosylation end-product specific receptor)

Gene set: Flap Necrosis
Link: https://www.disgenet.org/browser/0/1/0/C4075512
